Organism: Mus musculus
Source: miEAA, miRWalk GO mature

microRNAs (2):
mmu-miR-15a-5p mmu-miR-26a-5p

microRNA set: GO0008375 acetylglucosaminyltransferase activity
